HT115 LARGE INTESTINE
Homo sapiens, Enrichr library Cancer Cell Line Encyclopedia

Set type: genes highly expressed in a cancer cell line relative to other lines
Resource: https://portals.broadinstitute.org/ccle/home

Genes (173):
ABCB1, ABCG5, ABCG8, ACADS, ADH1C, ADH6, AGR3, AHCYL2, AIFM3, AKR7A3, ALDOB, ANKS4B, ANXA13, ATP10B, ATP6V1C2, B3GALT5, BCL2L14, BCL2L15, C6orf136, C9orf152, CALB1, CALML4, CARD18, CASP5, CCDC170,
CCDC196, CDH17, CDX2, CFTR, CHDH, CHIC1, CHP2, CLCN1, CLDN15, CLDN2, CLRN3, CXCL11, CXCL3, CYP4F2, CYP4X1, DEPDC4, DIP2C-AS1, DNAH7, DPEP1, EPS8L3, EQTN, ESRRA, FAM131B, FAM81A, FCAMR,
FKBP4, FSIP1, FUT2, FUT3, FUT6, GABRR1, GCNT3, GGT6, GIPC2, GLIS3-AS1, GLYCTK, GPA33, GSDMB, GUCY2C, HEPH, HHLA2, HNF1A, HNF4G, HOXB8, IHH, IL22RA1, IL33, IL36R, ISX, KCNQ1,
KLHL34, KLK1, KLK11, KRT20, KRTAP4-1, LCOR, LGALS2, LGALS4, LINC00173, LINC03040, LOC100128893, LOC100132234, LOC100289255, LOC100505989, LOC100506125, LOC100506373, LOC730102, LOC731223, LPAR5, LRATD1, LRRC19, LRRC75A, LYZ, MALRD1, METTL27,
MKRN1, MLXIPL, MMEL1, MUC12, MUC13, MUC17, MUC2, MUC3A, MYH4, MYOM3, MYRFL, MYRIP, NAT2, NMUR2, NOP9, NOX1, NOXO1, NPC1L1, NR1H4, NT5DC3, OBSCN, OOEP, P2RY1, PCK1, PF4,
PF4V1, PHGR1, PIGR, PIP5K1B, PLEKHG6, POF1B, PPBP, PPP1R14D, PPP1R1B, PPP1R36, PRAP1, PTPRB, PTPRH, PTPRO, REG1A, REG4, RGS22, RNF43, RSPH1, SAMD5, SEC16B, SEMA4G, SEMG1, SI, SLC10A2,
SLC26A3, SLC39A12, SLC44A4, SLC5A1, SLC6A20, SLC7A9, TM4SF20, TM4SF4, TM4SF5, TMED6, TMEM102, TMEM171, TMEM176B, TMPRSS2, TNNI3, TRABD2A, TRIM31, TRPM6, TUBAL3, UBXN10, USH1C, VIL1, VSNL1
